GO term: sperm axoneme assembly
Species: Bos taurus
Database: Gene Ontology annotations
Description: The assembly and organization of the sperm flagellar axoneme, the bundle of microtubules and associated proteins that forms the core of the eukaryotic sperm flagellum, and is responsible for movement.
Identifier: GO:0007288
Parent terms: is a developmental process involved in reproduction; is a axoneme assembly; part of sperm flagellum assembly
Aspect: biological process
Evidence codes: IBA biological aspect of ancestor; IEA electronic annotation; ISS sequence or structural similarity

Genes annotated directly (8):
- ARMC2 (armadillo repeat containing 2): involved in, ISS; IBA; IEA
- ASB14 (ankyrin repeat and SOCS box containing 14): involved in, ISS
- CFAP157 (cilia and flagella associated protein 157): involved in, IBA; IEA
- CFAP206 (cilia and flagella associated protein 206): involved in, ISS; IBA; IEA
- CFAP43 (cilia and flagella associated protein 43): involved in, IBA; IEA
- DRC7 (dynein regulatory complex subunit 7): involved in, ISS; IEA
- DRC9 (dynein regulatory complex subunit 9): involved in, IBA; IEA; ISS
- TTC12 (tetratricopeptide repeat domain 12): involved in, IBA; IEA

Genes annotated directly: involved in, IBA (7):
SEH1L CEP131 MEIG1 TPGS1 CFAP20 CFAP97D1 TTLL1

Genes annotated directly: involved in, IEA (8):
- CCDC146 (coiled-coil domain containing 146)
- CFAP58 (cilia and flagella associated protein 58)
- DNAH1 (dynein axonemal heavy chain 1)
- DNAH12 (dynein axonemal heavy chain 12)
- DNAH3 (dynein axonemal heavy chain 3)
- SPEF2 (sperm flagellar 2)
- SPICE1 (spindle and centriole associated protein 1)
- ZMYND12 (zinc finger MYND-type containing 12)
